Disease: Charcot-Marie-Tooth disease type 2T
Species: Homo sapiens
Database: Orphanet rare diseases and associated genes
Description: A rare autosomal recessive axonal hereditary motor and sensory neuropathy characterized by adult onset of slowly progressive distal muscle weakness and atrophy, sensory impairment, and decreased or absent deep tendon reflexes predominantly in the lower extremities. Patients present gait disturbances but remain ambulatory. Mild involvement of the upper limbs may be seen.
Identifier: ORPHA:495274
Parent terms: is a Autosomal recessive axonal hereditary motor and sensory neuropathy

Associated genes (1):
- MME (membrane metalloendopeptidase): disease-causing germline mutation(s) (loss of function), PMID:26991897
